Organism: Homo sapiens
Source: Gene Ontology annotations
Aspect: molecular function
Evidence codes: IEA electronic annotation

Genes annotated directly (1):
- DHRS1 (dehydrogenase/reductase 1): enables, IEA

GO term: estradiol 17-alpha-dehydrogenase [NAD(P)+] activity
Catalysis of the reaction: estradiol-17-alpha + NAD(P)+ = estrone + NAD(P)H + H+.
Identifier: GO:0047881
Synonyms: estradiol 17a-dehydrogenase activity
Parent terms: is a steroid dehydrogenase activity, acting on the CH-OH group of donors, NAD or NADP as acceptor
